Organism: Drosophila melanogaster
Source: Alliance of Genome Resources disease annotations
Evidence codes: IEA electronic annotation

Associated genes (3):
- CG12069 (uncharacterized protein): implicated via orthology, IEA based on PRKACG (Hsa)
- Pka-C1 (Protein kinase, cAMP-dependent, catalytic subunit 1): implicated via orthology, IEA based on PRKACG (Hsa)
- Pka-C2 (Protein kinase, cAMP-dependent, catalytic subunit 2): implicated via orthology, IEA based on PRKACG (Hsa)

Disease: platelet-type bleeding disorder 19
A blood platelet disease characterized by autosomal recessive inheritance of epistaxis, spontaneous hematomas, severe thrombocytopenia, menorrhagia, ovarian cyst ruptures, and abnormal megakaryocytic clusters that has material basis in homozygous mutation in the PRKACG gene on chromosome 9q21.
Identifier: DOID:0111048
Synonyms: BDPLT19; severe autosomal recessive macrothrombocytopenia
Parent terms: is a autosomal recessive disease; is a blood platelet disease; is a Inherited Blood Coagulation Disease; is a Hemorrhage
